Organism: Mus musculus
Source: Rat Genome Database disease ontology annotations
Evidence codes: IMP mutant phenotype; ISO sequence orthology

Genes annotated directly (2):
- Mir21a (microRNA 21a): ameliorates, IMP PMID:31228813
- Cxcl15 (C-X-C motif chemokine ligand 15): treatment, ISO PMID:28011398

Disease: autoimmune uveitis
An autoimmune disease of eyes, ear, nose and throat that is located in the uvea.
Identifier: DOID:0040088
Parent terms: is a autoimmune disease of eyes, ear, nose and throat; is a uveitis
